Gene set: GOBP_ESTABLISHMENT_OF_SISTER_CHROMATID_COHESION
Species: Homo sapiens
Database: MSigDB 2026.2.Hs, GO biological process
Description: establishment of sister chromatid cohesion
Exact source: GO:0034085

Members (14):
- DDX11L8 (DEAD/H-box helicase 11 like 8 (pseudogene))
- DDX12P (DEAD/H-box helicase 12, pseudogene)
- STAG2 (STAG2 cohesin complex component)
- SMC3 (structural maintenance of chromosomes 3)
- RAD21 (RAD21 cohesin complex component)
- NIPBL (NIPBL cohesin loading factor)
- SMC1A (structural maintenance of chromosomes 1A)
- SMC1B (structural maintenance of chromosomes 1B)
- STAG3 (STAG3 cohesin complex component)
- REC8 (REC8 meiotic cohesin complex component)
- STAG1 (STAG1 cohesin complex component)
- DDX11 (DEAD/H-box helicase 11)
- RAD21L1 (RAD21 cohesin complex component like 1)
- NAA50 (N-alpha-acetyltransferase 50, NatE catalytic subunit)
